# leukocyte activation

Organism: Bos taurus
Source: Gene Ontology annotations
Aspect: biological process
Evidence codes: IEA electronic annotation

A change in morphology and behavior of a leukocyte resulting from exposure to a specific antigen, mitogen, cytokine, cellular ligand, or soluble factor.

Genes annotated directly: involved in, IEA (12):
- A0A3Q1LPD3
- IFNB1 (interferon, beta 1, fibroblast)
- IFNB2
- IFNB3 (interferon, beta 3)
- KIT (KIT proto-oncogene, receptor tyrosine kinase)
- LOC112441471 (interferon beta)
- LOC112447878 (interferon beta-3)
- LOC525550 (interferon beta-2)
- LOC784525 (interferon beta-2)
- PREX1 (phosphatidylinositol-3,4,5-trisphosphate dependent Rac exchange factor 1)
- RASGRP1 (RAS guanyl releasing protein 1)
- TLR4 (toll like receptor 4)

Further genes annotated to more specific terms (273):
A0AAA9SGM6, A0AAA9TJD5, ADA, ADAM10, ADAM17, ADGRG3, AGER, AIRE, ANXA1, ASCL2, ATF2, BAG6, BANK1, BATF, BATF2, BCL6, BTK, C3, CAMK4, CCL3, CCL5, CD180, CD19, CD244, CD276,
CD28, CD3D, CD3E, CD3G, CD4, CD40, CD40LG, CD44, CD6, CD70, CD74, CD79A, CD80, CD81, CD86, CD8A, CDH26, CEBPG, CHD7, CHGA, CLEC4A, CLNK, CORO1A, CRACR2A, CRTC3,
CSF2, CTPS1, CTSV, CUL4A, CX3CR1, CXADR, CXCL10, CXCL11, CXCL13, CXCL2, CXCL3, CXCL5, CXCL8, CXCL9, CXCR5, DCAF1, DCAF12, DCSTAMP, DLL1, DNASE1, DNASE1L3, DOCK10, DOCK2, DYSF, EDN2,
ELF4, EMP2, ENPP3, EOMES, EPHB2, EXOSC3, F2RL1, FADD, FCER1G, FCGR3A, FCRL5, FKBP1A, FKBP1B, FLT3, FNIP1, FOXP3, FYN, GJA1, GLI3, GNAI1, GNAQ, GPHR, GPR15LG, GPR183, GPS2,
GRB2, GRN, GRO1, GRP, HELLS, HMCN2, HMGB1, HSH2D, HSPD1, HYAL2, ICAM3, ICOS, IFI35, IFN-TAU, IFN-tau-c1, IFNAA, IFNAB, IFNAC, IFNAD, IFNAG, IFNAH, IFNE, IFNG, IFNK, IFNT2,
IFNT3, IFNW1, IKZF1, IKZF3, IL10, IL12A, IL12B, IL13, IL15, IL2, IL21, IL2RG, IL4, IL6, INFAF, IRF2BP2, IRF4, IRF8, ITGAL, ITK, JAK2, KLRF1, KLRK1, KMT2A, KMT2E,
LAT2, LAX1, LBP, LCK, LEP, LEPR, LFNG, LOC101905453, LOC112443864, LOC112445660, LOC132345931, LOC504295, LOC514978, LOC522128, LOC523244, LOC523509, LOC617565, LOC618947, LOC781948, LOC783912, LY6D, LY9, LYL1, MEF2C, MFNG,
MR1, MS4A1, MSN, MTOR, MYB, NBN, NFIL3, NFKBIZ, NKG7, NLRC3, NMI, NOC4L, NOTCH2, NR4A3, P07348, PBX1, PDCD5, PDP2, PECAM1, PF4, PHB1, PHB2, PHF14, PIK3CD, PLCG2,
PLXNA1, POU2AF1, PPBP, PRDX1, PRF1, PRKCB, PRKCD, PRR7, PTCRA, PTK2B, PTPRC, PYCARD, RAB37, RAB44, RABL3, RAG1, RAG2, RELB, RHOA, RHOH, RIPK3, RNF168, RNF8, RSAD2, S100A12,
S100A13, SBNO2, SCN11A, SCRIB, SEMA4A, SEMA6D, SHH, SLAMF1, SLAMF6, SLAMF7, SLAMF9, SLC25A5, SLC39A7, SMAD3, SMC2, SMC4, SPIB, ST3GAL1, STAT3, STAT5A, STAT5B, STOML2, STX11, STXBP2, STXBP3,
SYK, TBK1, TBX21, TGFB1, THEMIS, TMEM106A, TMEM98, TMIGD2, TNFSF18, TNFSF8, TOP2B, TRAF2, TRAF3IP2, TREM2, TYROBP, VAMP7, VAMP8, VAV1, WNK4, YY1, ZAP70, ZBTB46, ZFP36L2

Identifier: GO:0045321
Synonyms: immune cell activation; leucocyte activation
Parent terms: is a cell activation; is a immune system process
Child terms with annotated genes: leukocyte activation involved in inflammatory response (6); plasmacytoid dendritic cell activation (2); myeloid leukocyte activation (73); leukocyte activation involved in immune response (111); lymphocyte activation (217)
